# Sifrim-Hitz-Weiss syndrome

Organism: Homo sapiens
Source: Alliance of Genome Resources disease annotations
Evidence codes: IAGP association of genotype and phenotype

An autosomal dominant intellectual developmental disorder that is characterized by developmental delay, speech delay, usually mild-to-moderate intellectual disability, and variable congenital anomalies in other systems and that has material basis in heterozygous mutation in the CHD4 gene on chromosome 12p13.31.

Associated genes (1):
- CHD4 (chromodomain helicase DNA binding protein 4): implicated, IAGP

Identifier: DOID:0070529
Synonyms: CHD4 neurodevelopmental disorder; CHD4-related neurodevelopmental disorder; CHD4-related neurodevelopmental syndrome; SIFRIM-HITZ-WEISS MULTIPLE CONGENITAL ANOMALIES-MENTAL RETARDATION SYNDROME; SIHIWES
Parent terms: is a autosomal dominant intellectual developmental disorder; is a syndrome; is a Multiple Abnormalities
